SP in dorsomedial extrastriate cortex (V2)
Homo sapiens, Harmonizome dataset Allen Brain Atlas Prenatal Human Brain Tissue Gene Expression Profiles

Set type: tissue
Association: gene-tissue associations by differential expression of gene across tissues
Measurement: gene expression by microarray

High expression (651):
WBP11P1, CABP1, RBPJP6, MRPL40, OSBPL6, FAM153A, ADGRB2, USP6NL, CRY2, TMPRSS13, TP53I11, FAM153B, CIDEA, HRH2, ZDHHC22, LOC100131532, SGMS1, GARNL3, RBPJ, DAP, ITGB3, POU5F1, H2AJ, LGALSL, MYOM2,
XPR1, COL16A1, HSPG2, FGF18, FXYD6, MYH13, THEMIS2, AVPR1A, CDH3, NRL, MYL4, SEPTIN4, BACE2, COLQ, BGLAP, ATP2B2, RNF112, TM6SF1, COMMD2, ACBD6, ATP2C2, GAGE6, GAGE12J, RNF125, NXPH3,
CCDC157, CLDN23, SPOP, PDZD2, VRK2, KCNN2, WNT7B, COLCA1, UTY, ZNF780A, DSCAML1, MICAL2, STAC2, SMR3B, PRKACA, SOWAHB, FANCE, AGAP1, LRRC4, DLEU7, GRK7, HAS3, TEX2, NMT2, PCK2,
TRPM3, PDCD2L, TMEM178A, FAM234B, OR2T1, OCA2, COX7A1, LINC00602, ATP5MC2, ARHGAP44, STT3B, GPD1L, BAIAP2-DT, ARL17A, ADTRP, CLTCL1, SEL1L3, FLJ31715, KCNJ4, TRIM60, SVOPL, NEURL1B, PDPR, MGLL, WDPCP,
SLC31A2, MKNK1, GALNT13, SPSB1, NANP, SYT6, RPRML, FBXL17, LDAF1, TMEM150B, FAM47C, HTR2B, NPAS2, ITSN1, HOXC12, DIRAS1, QDPR, GSTM2, LINC00615, DKFZP586I1420, MYH2, KBTBD11, NAAA, DLC1, AXIN1,
GPR37, SAYSD1, NAA11, SMARCD2, EGFEM1P, CLCF1, UQCC4, RFLNB, DPP4, TEX10, ULK3, PLCL2, PVR, HS3ST4, MAP3K3, PINX1, ELFN2, SPAM1, KCTD12, HAPLN4, ASCC2, RAD51AP2, TSKU, NFIB, STARD5,
TCF20, ATXN1, OR1S2, MYBPH, PLXNA2, CRELD1, YWHAH-AS1, CFHR5, FAABTP, LGALS9, HMGA2, CBS, SLC38A4, PPP1R1B, LAGE3P1, TSNARE1, DOK6, SOCS7, DENND5B, SYNDIG1, PZP, PLEKHH2, NLGN1, EML4, TSPAN1,
MORN3, FLCN, B4GALT3, P2RY12, HCP5, SORCS1, ADCY1, USP7, NDST1, CLRN2, FAM81A, VSIG4, GNG7, F11, SLC17A7, GRIK3, CD53, FOXJ2, IQSEC2, DHRS9, NPEPPS, IL17A, SPATA2, ALOX12P2, UBXN6,
SLIT1, EPB41L4A, WASF3, NPR3, GPR12, ARID3A, OR2AG1, KRT32, TBC1D20, IL34, PCSK5, GSTM2P1, EID3, OR10W1, TLE4, PCNX2, FAM171A2, CDIPT, TRIM68, CCDC144NL, FANCL, ANKRD33B, KCNE1, RNPS1, TMEM167B,
CDC42SE1, ART3, LASP1, PELI1, CD300LD-AS1, RRN3P3, LAGE3, KIAA1671, UBP1, OR1D4, PKIG, LOC145837, SEC14L3, EIF2AK4, DYRK1B, GDPD5, WLS, OSBPL3, TAF5L, CPA6, CRYBB1, KCNG1, TECPR2, IQCE, PLAUR,
AFTPH, ZFP69B, DOLPP1, TEX46, KRABD3, AFDN, ELOF1, OSBPL10, P2RX1, ARFGAP1, GGT8P, GRAMD2A, FOLR2, SMURF1, LRRC37B, SOX5, SPPL3, SHANK2, TBCEL, CDC27, BACH2, HAVCR2, CTSF, EPOR, OPCML,
TSHZ3, RNF212, GC, PAPPA2, PRICKLE1, NKAIN1, CALM1, PNLIP, LPAR5, LAIR1, KIT, MIR205HG, JCAD, ZNF138, ADARB2-AS1, ASIC3, KCNG2, MCOLN1, SP100, TRIQK, KCNMA1, IQCF3, SLC26A9, BLMH, P2RY13,
ZC3H12B, FAM181B, PLPPR1, RCBTB1, RAPGEF5, MEGF11, KLK2, CIDEC, LOC100129291, ZNF177, TTC9B, PLD4, NAB1, CTNND2, HOXA6, GAS7, CES4A, ESRP2, CDKL2, P2RX7, NRIP2, CTBP1-DT, BAP1, PNMT, LINC01599,
SLC71A3P, KRTAP5-4, RETREG3, CT47A3, MBLAC1, GAL3ST3, SRPK2, DBF4B, SATB1, ST6GALNAC4, UGP2, KCNK1, SIK1, FUT9, SH3RF2, SLC35F1, EFCAB5, TSPAN2, CPNE5, NPR1, D2HGDH, PORCN, ROCK2, POLR3GL, C2orf81,
SH2D6, CYB5D1, CABP7, HIVEP1, NR2C2, ZFR2, EPHA7, LOC441204, AXIN2, KCNG3, ADM2, NKAPL, LOC643630, DCUN1D3, BICDL2, EIF3B, DCAF11, WNT2B, LOC100129321, PHACTR1, LINC01140, CDR1, LRATD2, ITGB2, ADORA3,
WNT4, SRP14P1, LAPTM5, NBL1, DOCK4, TIGAR, ZNF528, SYS1, NDRG3, ASPHD2, SPACA1, EIF1AD, TOR2A, ARHGEF11, FCER2, MBD4, LRRC15, SIGLEC8, NTRK3, SOCS6, TREM2, BCL11A, MIEF2, RAPH1, OR11H6,
NCAPG, EMX1, GNRH2, AHR, SPIN2B, TGIF2LY, PRSS48, WASF1, FAM47B, NPIPB15, TXNDC11, STIM2, MITF, B3GAT1, STUB1, SAMSN1, ZNF175, CPLX2, MYLK, CCL25, WSCD2, LMO7, COPS7A, CNTD1, SLC9A4,
UNC13B, BAIAP2, DNAJC5G, POU5F2, CYB561D2, NREP, NLGN2, YPEL3, RGS7, EIF5A2, TBC1D8, NXF3, STARD13, CLCN7, TLR4, CTTNBP2, JAKMIP2, PPFIA4, KLHL32, SPIN2A, WDR17, GEMIN8P4, AMER3, ATG16L1, ESS2,
MYO5BP2, PYM1, KHDC3L, PRICKLE2, CAMK2G, RBM45, ZNF383, GPRIN3, ABCA2, INKA1, DNM3, ADRA2A, TRIB1, RMC1, FAT3, TEX55, ZNF467, LYRM7, FCMR, OLR1, CPLX1, IPO13, PPP6R1, AIRIM, FBXW4P1,
SYN2, RMND5A, SLC44A1, ARMH4, OR10Q1, RARG, NRCAM, CACNG1, NDP, LOC100288893, CACNB1, TMEM138, DPP10, SLCO1B1, MRGPRF, TMEM132A, MZF1, KY, ZNF251, KLF17, TLR7, STK38, PRDM15, OR9G1, COPS7B,
BCL11B, ARPP19, FCGR1BP, MS4A13, CHGA, B4GALNT1, DDX4, C7orf25, URB1, HS6ST1, FBXW7, MYO5B, TRAF2, CREG1, B3GNT2, RRN3P1, GPR22, CCL3, EFNA5, WIPF3, CSF1R, HCK, TMEM89, RGS6, XKR8,
BGN, FEM1A, FBXW12, ZNF826P, ABTB1, FER, GRM3, IL13, DLK2, SEMA4D, ATRNL1, N4BP3, TRIM21, SNHG15, FKBP5, ASPNAT, TNKS, PKP4, NCF4, FGD1, RYR3, SFMBT1, GUCA1B, SBF2, KAT2A,
TAS2R7, SEMA4G, BRI3, IGSF21, HHLA1, G6PC1, NFIX, TSSK3, KAZN, AGAP9, RAB26, TIPE2, ADORA1, ZNF324, ZNF746, PLK2, PLXDC2, ZSCAN22, KHDRBS3, PLEKHN1, NGEF, CDC40, PDE2A, SSBP3, CYP26A1,
PTP4A3, CPLX3, OSCAR, TEX264, HACD2, MMP10, RPS18, CDR2, DAZ1, MNDA, PPM1M, GHSR, ADGRB1, MLST8, IGSF3, SYNGR2, CCDC146, LCA5L, IL27RA, KRTAP2-3, DPY19L2P2, CRYM, GATB, VSTM2B, SLN,
TBC1D7, LOC155060, LOC199882, LRRTM4, ZNF414, HERC3, GNAO1-AS1, MAPK13, ASAH1, SIGLEC11, PPARG, HOXC6, FPR1, TACR1, FABP3, NR0B1, LOC100288315, PLEKHA5, FASN, ZNF284, PPT2, ELK3, SLC66A1, PLAC1, REM2,
RAB40A, TMEM171, IGSF6, SSX3, KLC4, SLC39A3, OR56A5, ZNF37BP, IFNAR2, DSCAM, HCRTR1, HDAC10, NGF, ROPN1L, RAB4B, BRPF3, B4GALT7, PRDM1, RPL13P5, IRF2BP1, INSR, COL15A1, SEL1L, SAG, ADAMTSL1,
TARP

Low expression (409):
CDK14, TMEM47, MAPK4, SLC24A3, PRRG1, MFAP3L, SLC25A15, CITED1, ALDH2, ACADM, HDDC2, EPDR1, TRAF5, IGSF11, CTH, VEGFB, FLRT3, PRMT6, GPRC5B, SUOX, CRIM1, C3orf85, RORA, LOC100288911, ARHGEF38,
PTPRK, LINC01116, TMEM267, ID4, FAM194C, ZNF75D, ST20, LOC730101, NR3C2, MGC16025, MYL6, PLEKHM1, KLHL4, ZFAND4, GBE1, HHIP-AS1, RSRC1, CDC42SE2, SMYD2, CLXN, URB1-DT, ARHGAP19, ELFN1, MRPS31, EIF2AK2,
TMEM263, RNASE4, MBNL1, SPACA7, RARRES1, PEX2, CLYBL, NLGN4Y, CDC42EP4, CXXC4, GK3, CXCL12, TMEM164, OR10G9, LOC124685, SPAG1, GCNT2, CCL20, PAXIP1-AS2, ABI1, CBR4, RHOBTB1, ARHGAP28, INPP4B, FKBP11,
STK39, RAP1B, KHDC1, TMEM65, SH3RF1, FEZ2, COL2A1, EEF2KMT, AP1S2, RELB, CELF2, CPAMD8, SALL2, ANG, SPEF2, TPST1, LEPROT, SPRY1, BTG1, TTC32, PALS1, MTARC2, OR10G4, SNCAIP, ADAM2,
LPP, LNPEP, ZCCHC2, BRAP, ACTN1, SLC16A10, ARID5B, IGFBP5, IKBIP, PDILT, ZNF618, ABCB10, NSUN7, RNASEL, ENKUR, KCNMB2, CEP70, C21orf91, DCBLD1, LINC01346, GNGT1, KIF21A, NUDT22, CRYAA, NEBL-AS1,
MICU2, ZNF423, DLEU2, PHYH, PTTG1IP, FUT8-AS1, ZBED1, THAP10, SLIT2, AOPEP, SYTL5, PCSK1, RDH12, ISOC1, DARS1, THRSP, ADSL, PLA2G2E, KLHL40, HSD17B11, LRP1, PHKA1, SPATS2L, SPTLC2, CAPSL,
TXNRD3, FKBP9, SLC25A21-AS1, ARMCX3, SSMEM1, ZNF536, SPMIP2, TOX2, IKZF2, GDF3, C1R, DIO3OS, OXNAD1, NLGN4X, CEP120, GALNT7, NUDT15, MTMR11, ZBTB8B, MFGE8, SLX4IP, WNT3, LOC729088, ACVR2A, ARL4C,
ARHGAP10, PRKRA, IDI1, HIPK2, PARVA, STOX1, TCAF2, MARCKS, GRIK1, CABCOCO1, ACVR2B, ADAM22, EFCAB12, CCK, DNAJC21, MATN3, CTCFL, LRRN1, PLCH1, SHKBP1, MPP4, PLP1, GK, SOWAHC, FKBP3,
RBMS2, SLC8A1, TTC8, PDZRN3, TC2N, DNER, EEA1, BHLHE40, SLC32A1, IRAK1BP1, CSF1, SPACDR, KRT7, DTNA, BMP2K, DCBLD2, CAPN2, ETFA, ACADL, GPR83, NGLY1, KRTAP21-2, TBL1X, ANAPC13, PLPP3,
TMEM200A, SOCS5, TSPEAR-AS2, CFAP69, ANKRD29, CDH5, KCNA5, NRIP3, SLITRK2, CBR3, EFHD1, ARMC2, HPF1, APLF, ELL3, STK32A, JARID2, SYT9, LOC150519, TMPRSS4, PIN4, CYP27C1, LOC100130691, CFAP77, PLXNC1,
PGK1, STAC, C16orf82, WFIKKN2, THEM4, LHX3, PROS1, PLCD4, INHBB, DDHD1, GTF2E1, MDK, PIGB, CRADD, DBH, SLC41A2, PRLR, PIGY, XIRP2, C2orf72, ERO1B, UEVLD, NTNG2, GINS3, BPIFA1,
ELAVL4, AHSG, FLJ38668, SAMD3, RANBP3L, DEFB126, MTHFD2L, GPT2, FOXN3-AS2, SYNM, PIK3R1, LINC00467, SULF1, ZBBX, AQP6, SLC39A10, RTL5, SYNE1, PRM2, C2orf76, PCCA, HSBP1, CHP2, PTPRM, TSHZ1,
FBXO2, PCOLCE2, TRIM48, CYB5R2, ADRA1D, PAWR, FLVCR1, SLC10A4, CEP44, MEIS1, NPAS3, FGF14-AS2, TNFRSF10B, RASSF4, VBP1, CTSL, ELOVL6, LIX1, NTNG1, PSRC1, SOX9, SRPX, DNAH14, CHODL, C16orf86,
CPNE8, NRP2, MLC1, APBB2, ABHD17C, PHKB, TSPAN11, LRRIQ1, ARHGEF26, KCNIP4, TRAM2-AS1, TRPA1, PTN, MAPK10, SNX2, FJX1, CFAP144P1, EEIG1, SETD9, C1orf210, ANGPT1, NEU2, TCFL5, TMEM53, SPAG9,
DNAI4, SYCP2, PDZRN4, C20orf96, MGC45800, EPHX4, CHIC2, SURF4, BEND5, LTO1, TUBB1, CNTNAP2, KCTD8, PTCHD4, HMGCL, GHRH, RGS20, FRZB, EPB41L5, ZBTB20, ZNF840P, ENC1, HMGN3-AS1, RPP25, MOCS1,
NMU, TGFBR3, GLIS3, SYCE1L, CHD1L, UPP1, C1QTNF3, DEUP1, ZBED2, TMSB4Y, TTR, PRMT3, KIF6, TBL1Y, DELEC1, RHOBTB2, LINC00886, SWI5, TRMT11, COX4I1, DIPK2A, SPRY2, LRRN3, KRCC1, RPS6KA4,
SOX2-OT, TP53I3, LOC389705, SEC23IP, LSM6, ADPRHL1, PRDM16-DT, CGRRF1, ZNF136
